# Cholesterol glucuronide

Organism: Homo sapiens
Source: Harmonizome dataset HMDB Metabolites of Enzymes
Set type: metabolite
Association: protein-metabolite associations by manual literature curation
Measurement: association by literature curation

Genes (18):
- GUSB (glucuronidase beta)
- UGT1A1 (UDP glucuronosyltransferase family 1 member A1)
- UGT1A10 (UDP glucuronosyltransferase family 1 member A10)
- UGT1A3 (UDP glucuronosyltransferase family 1 member A3)
- UGT1A4 (UDP glucuronosyltransferase family 1 member A4)
- UGT1A5 (UDP glucuronosyltransferase family 1 member A5)
- UGT1A6 (UDP glucuronosyltransferase family 1 member A6)
- UGT1A7 (UDP glucuronosyltransferase family 1 member A7)
- UGT1A8 (UDP glucuronosyltransferase family 1 member A8)
- UGT1A9 (UDP glucuronosyltransferase family 1 member A9)
- UGT2A1 (UDP glucuronosyltransferase family 2 member A1 complex locus)
- UGT2A3 (UDP glucuronosyltransferase family 2 member A3)
- UGT2B11 (UDP glucuronosyltransferase family 2 member B11)
- UGT2B15 (UDP glucuronosyltransferase family 2 member B15)
- UGT2B17 (UDP glucuronosyltransferase family 2 member B17)
- UGT2B28 (UDP glucuronosyltransferase family 2 member B28)
- UGT2B4 (UDP glucuronosyltransferase family 2 member B4)
- UGT2B7 (UDP glucuronosyltransferase family 2 member B7)

Link: http://www.hmdb.ca/metabolites/HMDB10330
